# pre-miRNA processing

Organism: Caenorhabditis elegans
Source: Gene Ontology annotations
Aspect: biological process
Evidence codes: IBA biological aspect of ancestor; IDA direct assay; IEA electronic annotation; IMP mutant phenotype

A process involved in the conversion of a pre-microRNA transcript into a mature microRNA molecule.

Genes annotated directly (6):
- dcr-1 (Death-promoting deoxyribonuclease): involved in, IMP PMID:15531879; IMP PMID:19734881; IEA; IBA
- ddx-17 (RNA helicase): involved in, IMP PMID:26601717
- ddx-23 (putative ATP-dependent RNA helicase DDX23): involved in, IMP PMID:26601717
- drsh-1 (Ribonuclease 3): involved in, IEA; IBA
- lin-28 (Protein lin-28): involved in, IDA PMID:19713957; IBA
- pup-2 (PAP-associated domain-containing protein): involved in, IDA PMID:19713957

Further genes annotated to more specific terms (1):
mut-7

Identifier: GO:0031054
Synonyms: pre-microRNA processing
Parent terms: is a miRNA processing
Child terms with annotated genes: pre-miRNA 3'-end processing (1)
